Hansenula ciferrii: curated Gene Ontology annotations
Source: UniProt-GOA
Evidence codes: ISS sequence or structural similarity

mitochondrion (cellular component, GO:0005739)
- EAT1 (Ethanol acetyltransferase 1): located in, ISS

acetyl-CoA hydrolase activity (molecular function, GO:0003986)
- EAT1: enables, ISS
